Set: HMMR
Species: Homo sapiens
Database: Harmonizome dataset Pathway Commons Protein-Protein Interactions
Description: hyaluronan-mediated motility receptor (RHAMM). The protein encoded by this gene is involved in cell motility. It is expressed in breast tissue and together with other proteins, it forms a complex with BRCA1 and BRCA2, thus is potentially associated with higher risk of breast cancer. Alternatively spliced transcript variants encoding different isoforms have been noted for this gene. [provided by RefSeq, Dec 2008] (NCBI Entrez Gene Database, 3161)
Link: http://www.ncbi.nlm.nih.gov/gene/3161
Set type: interacting protein
Association: protein-protein associations from low-throughput or high-throughput protein-protein interaction data
Measurement: association by data aggregation

Genes (437):
ABL1, ACACA, ACTB, ACTR1A, ADAM22, ADGRV1, AGGF1, AGO2, AHCYL1, AHCYL2, AIMP2, ALYREF, AMBRA1, ANAPC10, ANXA2, AP3B1, APC, ARB2A, ARCN1, ARF1, ARF3, ARHGEF17, ARHGEF2, ARL1, ARL8B,
ASF1A, ASH2L, ATG9A, AURKA, AXIN1, AZI2, BACH1, BANF1, BARD1, BBS9, BCAS2, BCL7C, BEGAIN, BET1, BICD2, BRCA1, BUB1, BUB1B, C1orf35, CAD, CALCOCO1, CALCOCO2, CALM1, CAMSAP2, CAMSAP3,
CCDC59, CCDC77, CCNT1, CD44, CDC14A, CDC23, CDC42, CDC42BPG, CDC42EP1, CDK17, CDK2, CELF1, CELF2, CEP55, CFL1, CHAF1A, CIZ1, CLASP1, CLASP2, CNOT12, COA5, COL1A1, COX5B, CPSF6, CREB3L2,
CROCC, CRY1, CSE1L, CSNK1A1, CSNK1D, CSNK1E, CTNNA1, CTNNB1, CTPS1, CTTNBP2NL, CUL2, DAZAP1, DBR1, DCAF7, DEFA1, DES, DIAPH3, DNAJA2, DNAJC9, DSN1, DVL2, DYNC1H1, DYNC1I2, DYNC1LI1, DYNC1LI2,
DYNC2I1, DYNC2I2, DYNLL1, DYNLL2, DYNLRB1, EIF4G2, ELAVL1, ELOB, EML3, ENKD1, EPHB2, EPM2AIP1, EPS15L1, ERI2, ESS2, FAM110B, FAM110C, FAM199X, FARP2, FBXO30, FBXO38, FIP1L1, FIS1, FLII, FLYWCH1,
FMR1, FRG1, FXR2, FYTTD1, GATAD2A, GCN1, GFAP, GIPC1, GLCCI1, GNL3L, GPHN, GRIA4, GSK3B, GSTP1, GTSE1, H1-3, H1-4, HDAC2, HERC1, HEY1, HIKESHI, HIRA, HLTF, HMGB1, HNRNPA1,
HNRNPF, HNRNPH1, HNRNPU, HNRNPUL1, HOXA9, HOXB9, HOXC8, HOXC9, HSD17B4, HSP90AA1, HSPA1B, HSPB1, IER3IP1, IFFO2, IKBKE, IPO5, IQCB1, IQGAP3, IRF3, KANK1, KANK2, KDM1A, KIFC1, KLF16, KLHDC3,
KLHL40, KNL1, KNSTRN, LAGE3, LARS1, LDHB, LENG1, LETM1, LRRFIP2, LRRK2, LSM14A, LSM2, LTF, MAFF, MAFG, MAFK, MAGOH, MAP2, MAP7D2, MAPK1, MAPK3, MARCKS, MARK2, MASTL, MATR3,
MAVS, MAX, MAZ, MCC, MED30, MED8, MIB1, MIS12, MKI67, MOB4, MORC3, MPO, MSANTD4, MSH6, MSX1, MTA2, MTPAP, MYBBP1A, MYC, MYH10, MYH2, MYL12A, MYL6, MZT2A, MZT2B,
NACA, NARF, NCOR1, NDC80, NEFM, NEK9, NOL8, NPR1, NRF1, NSL1, NUF2, NUP155, NUP50, ODF2L, OGT, OPTN, OTUD4, PCM1, PCMTD2, PDCD10, PDCD6, PDCD7, PER1, PHF5A, PHKA2,
PIBF1, PIGR, PIMREG, PIP, PLEC, PLS3, PMF1, POLR2A, PPIH, PPIL1, PPP2CA, PPP2CB, PPP2R1A, PPP6R3, PRC1, PRDX4, PRKAR2A, PRMT1, PRMT5, PRPF19, PRPF3, PRPF31, PTBP1, PTBP2, PTBP3,
PUF60, PUM1, RAB10, RAB1A, RAB23, RAB8B, RABAC1, RAC3, RAE1, RALY, RAN, RASAL2, RB1CC1, RBBP5, RBFOX2, RBM14, RBM39, RBM4, RBMS1, RCBTB1, RCN1, RCOR1, RCOR3, RER1, RNPC3,
RPL11, RPL30, RPL35A, RPL38, RPRD1A, RPS10, RPS11, RPS14, RPS19BP1, RPS27, RPS28, RPS4X, RPS7, RRP36, SACK1B, SACK1D, SACK1G, SACK1H, SACS, SAV1, SCN3A, SEC13, SEC16A, SEC23B, SEC24B,
SEPTIN9, SERPINE1, SETX, SF3A1, SF3B1, SF3B2, SF3B5, SGF29, SKA3, SKP1, SMARCA5, SMARCB1, SNAP29, SNAPIN, SNRNP35, SNRNP48, SNRPA, SNRPE, SNX22, SNX24, SNX3, SPAG5, SPC24, SPC25, SRI,
SRP19, SRRM1, SSBP1, SSRP1, STIP1, STK25, STK3, STOX2, STRIP1, STRN, STRN3, STRN4, SUGP2, SUPT16H, SVIL, TAF1, TAF15, TANK, TARDBP, TBK1, TBKBP1, TCF20, TENT4A, TERF2, TEX15,
TF, TFCP2, TGFBR1, THOC2, TIA1, TIMM44, TLK1, TLK2, TMED10, TMEM33, TMPO, TMTC2, TNPO1, TNPO2, TNRC6C, TOPBP1, TP53, TP53BP1, TPX2, TRAF2, TRIM21, TRIM33, TRIP11, TRPS1, TUBA1A,
TUBA1C, TUBB, TUBB2A, TXLNA, TXN, UBC, UNC45A, UPF1, UPF2, USP34, USP9X, USP9Y, VAT1, VIPAS39, VPS13B, VPS33B, WDR41, WDR48, WDR5, XIRP1, XPC, XPO1, XPO5, XRCC5, XRCC6,
YIPF1, YKT6, YWHAH, ZMAT5, ZMYM2, ZMYM3, ZMYM4, ZNF609, ZNF618, ZNF768, ZSWIM8, ZWINT
